Organism: Rattus norvegicus
Source: miEAA, GO Annotations indirect mature

microRNAs (3):
- rno-miR-181a-5p
- rno-miR-139-5p
- rno-miR-132-3p

microRNA set: transmitter-gated monoatomic ion channel activity involved in regulation of postsynaptic membrane potential (GO:1904315)
